# positive regulation of mRNA catabolic process

Organism: Gallus gallus
Source: Gene Ontology annotations
Aspect: biological process
Evidence codes: IBA biological aspect of ancestor; IEA electronic annotation; ISS sequence or structural similarity

Any process that increases the rate, frequency, or extent of a mRNA catabolic process, the chemical reactions and pathways resulting in the breakdown of RNA, ribonucleic acid, one of the two main type of nucleic acid, consisting of a long, unbranched macromolecule formed from ribonucleotides joined in 3',5'-phosphodiester linkage.

Genes annotated directly (3):
- KHSRP (KH-type splicing regulatory protein): involved in, ISS
- MOV10 (Mov10 RISC complex RNA helicase): involved in, IEA; ISS
- ZAP1 (zinc finger antiviral protein 1): involved in, IBA

Genes annotated directly: involved in, IEA (9):
CNOT1 CNOT7 CNOT8 METTL16 PNPT1 PRR5L RC3H1 UPF1 ZC3H12A

Further genes annotated to more specific terms (53):
A0A8V0YHR3, AGO2, AGO3, ALKBH5, CNOT4, CNOT9, CPEB3, DCP1A, DCP1B, DCP2, DCPS, DHX36, DIS3L2, DND1, EIF4ENIF1, FTO, FXR1, GIGYF2, HELZ, LSM1, METTL14, NANOS1, NOCT, PABPN1L, PAN2,
PAN3, PARN, PATL1, PATL2, PDE12, PIWIL1, PLEKHN1, PNLDC1, PUM1, QKI, RBM24, RC3H2, RIDA, SAMD4A, TARDBP, TNRC6A, TNRC6C, TRIM71, YTHDF1, YTHDF2, YTHDF3, ZC3H12B, ZC3H12C, ZC3H12D, ZCCHC11,
ZCCHC6, ZFP36L1, ZFP36L2

Identifier: GO:0061014
Parent terms: is a positive regulation of catabolic process; is a regulation of mRNA catabolic process; is a positive regulation of mRNA metabolic process
Regulates: positively regulates mRNA catabolic process
Child terms with annotated genes: positive regulation of nuclear-transcribed mRNA poly(A) tail shortening (8); mRNA destabilization (57); positive regulation of nuclear-transcribed mRNA catabolic process, deadenylation-dependent decay (10); negative regulation of 3'-UTR-mediated mRNA stabilization (2)
